microRNA set: UAAGUUC
Species: Mus musculus
Database: miEAA, miRBase Seed family mature

microRNAs (2):
mmu-miR-6414, mmu-miR-6970-5p
